structural constituent of muscle
Macaca mulatta, Gene Ontology annotations

The action of a molecule that contributes to the structural integrity of a muscle fiber.

Identifier: GO:0008307
Parent terms: is a structural molecule activity
Aspect: molecular function
Evidence codes: IBA biological aspect of ancestor; IEA electronic annotation

Genes annotated directly (5):
- CSRP3 (cysteine and glycine rich protein 3): enables, IEA; IBA
- MYBPC3 (myosin binding protein C3): enables, IBA; IEA
- MYL1 (myosin light chain 1): enables, IEA; IBA
- MYL6 (myosin light chain 6): enables, IBA; IEA
- SYNM (synemin): enables, IEA; IBA

Genes annotated directly: enables, IBA (12):
A0A5F8AER7, CSRP2, IGSF22, LOC697761, LOC710137, MYBPC1, MYBPC2, MYBPH, MYL6B, MYOM1, MYOM2, MYOM3

Genes annotated directly: enables, IEA (11):
- CAPN3 (calpain 3)
- DAG1 (dystroglycan 1)
- DMD (dystrophin)
- JPH1 (junctophilin 1)
- KRT19 (keratin 19)
- MYH11 (myosin heavy chain 11)
- MYL11 (myosin light chain 11)
- MYL2 (myosin light chain 2)
- NEXN (nexilin F-actin binding protein)
- PDLIM3 (PDZ and LIM domain 3)
- TTN (titin)
